microRNA set: DNA protection (GO:0042262)
Species: Homo sapiens
Database: miEAA, GO Annotations indirect mature

microRNAs (168):
hsa-miR-378c, hsa-miR-3689d, hsa-miR-3662, hsa-miR-1343-3p, hsa-miR-8055, hsa-miR-6512-3p, hsa-miR-1-3p, hsa-miR-6514-3p, hsa-miR-24-3p, hsa-let-7b-5p, hsa-miR-3672, hsa-miR-4282, hsa-miR-7106-5p, hsa-miR-939-3p, hsa-miR-378f, hsa-miR-378b, hsa-miR-410-3p, hsa-miR-483-5p, hsa-miR-5690, hsa-miR-1324, hsa-miR-378i, hsa-miR-6840-3p, hsa-miR-17-5p, hsa-miR-4729, hsa-miR-106b-3p,
hsa-miR-616-3p, hsa-miR-6852-5p, hsa-miR-6880-5p, hsa-miR-652-3p, hsa-miR-519c-3p, hsa-miR-3616-5p, hsa-miR-665, hsa-miR-8063, hsa-miR-6134, hsa-miR-4768-3p, hsa-miR-4755-3p, hsa-miR-6867-3p, hsa-miR-573, hsa-miR-8081, hsa-miR-298, hsa-miR-550b-2-5p, hsa-miR-6742-3p, hsa-miR-5588-3p, hsa-miR-149-3p, hsa-miR-513b-3p, hsa-miR-4453, hsa-miR-6516-5p, hsa-miR-324-5p, hsa-miR-16-2-3p, hsa-miR-149-5p,
hsa-miR-5696, hsa-miR-34a-5p, hsa-miR-6078, hsa-miR-519a-3p, hsa-miR-6086, hsa-miR-4537, hsa-miR-378e, hsa-miR-215-5p, hsa-miR-5006-5p, hsa-miR-6732-3p, hsa-miR-4433a-3p, hsa-miR-4538, hsa-miR-371b-5p, hsa-miR-508-5p, hsa-miR-190a-3p, hsa-miR-7847-3p, hsa-miR-3163, hsa-miR-4795-5p, hsa-miR-6785-5p, hsa-miR-4713-5p, hsa-miR-6736-3p, hsa-miR-548s, hsa-miR-2114-5p, hsa-miR-26b-5p, hsa-miR-4698,
hsa-miR-3145-5p, hsa-miR-4775, hsa-miR-1343-5p, hsa-miR-455-3p, hsa-miR-550a-5p, hsa-miR-511-3p, hsa-miR-766-3p, hsa-miR-548aa, hsa-miR-548ap-3p, hsa-miR-3175, hsa-miR-519b-3p, hsa-miR-1227-3p, hsa-miR-377-5p, hsa-miR-6783-3p, hsa-miR-3150a-3p, hsa-miR-6851-5p, hsa-miR-564, hsa-miR-616-5p, hsa-miR-548at-3p, hsa-miR-1277-5p, hsa-miR-214-5p, hsa-miR-6811-3p, hsa-miR-548as-3p, hsa-miR-92a-3p, hsa-miR-6783-5p,
hsa-miR-422a, hsa-miR-378h, hsa-miR-766-5p, hsa-miR-4722-5p, hsa-miR-297, hsa-miR-195-3p, hsa-miR-5093, hsa-miR-373-5p, hsa-miR-192-5p, hsa-miR-7-5p, hsa-miR-4667-5p, hsa-miR-6763-5p, hsa-miR-193b-3p, hsa-miR-4638-3p, hsa-miR-1271-3p, hsa-miR-6720-5p, hsa-miR-6832-3p, hsa-miR-3926, hsa-miR-8089, hsa-miR-5186, hsa-miR-3190-5p, hsa-let-7e-5p, hsa-miR-4421, hsa-miR-4753-5p, hsa-miR-548ay-3p,
hsa-miR-6869-5p, hsa-miR-129-5p, hsa-miR-6083, hsa-miR-3972, hsa-miR-383-3p, hsa-miR-371a-5p, hsa-miR-106b-5p, hsa-miR-629-3p, hsa-miR-378a-3p, hsa-miR-4728-5p, hsa-miR-6864-3p, hsa-miR-3664-3p, hsa-miR-5189-3p, hsa-miR-1202, hsa-miR-7854-3p, hsa-miR-4267, hsa-miR-567, hsa-miR-615-3p, hsa-miR-203a-3p, hsa-miR-145-5p, hsa-miR-765, hsa-miR-20b-3p, hsa-miR-323b-3p, hsa-miR-6499-3p, hsa-miR-223-5p,
hsa-miR-550a-3-5p, hsa-miR-548t-3p, hsa-miR-5011-5p, hsa-miR-6849-3p, hsa-miR-6756-3p, hsa-miR-7977, hsa-miR-1266-5p, hsa-miR-4518, hsa-miR-580-5p, hsa-miR-939-5p, hsa-miR-4695-5p, hsa-miR-6825-5p, hsa-miR-4700-5p, hsa-miR-3127-3p, hsa-miR-378d, hsa-miR-5699-3p, hsa-miR-6867-5p, hsa-miR-6883-5p
